# Bile duct cysts

Organism: Homo sapiens
Source: Enrichr library Rare Diseases AutoRIF ARCHS4 Predictions
Set type: genes associated with a disease
Resource: https://amp.pharm.mssm.edu/geneshot/

Genes (200):
ABCC1, ABCD1, ACADVL, ACIN1, ACTN4, AGPAT3, AKT1, ALDH4A1, ANAPC2, ANKRD52, ANPEP, ANXA11, AP3D1, APH1A, APLP2, ARAP1, ARHGEF10L, ARHGEF11, ARHGEF2, ATRN, ATXN7L3, BAG6, BCL3, BLTP2, C1R,
C1RL, C1S, C3, CANT1, CAPN1, CAPNS1, CDC42BPB, CEBPB, CERS2, CFB, CHMP4B, CHPF2, CIC, CLCN7, CLPTM1, CLUH, CMTR1, CNOT12, CTDSP1, CTDSP2, CTNND1, CTSZ, DLST, DNM2, EHBP1L1,
EIF4G1, ELF4, ENGASE, EPHX1, ERF, ERGIC1, ESRRA, FAM120A, FBRS, FCGRT, FLII, FOSL2, FURIN, GAA, GAK, GANAB, GNAI2, GNB2, GPR107, GRAMD4, GRINA, GRN, H6PD, HDLBP, HTT,
IGF2R, IL13RA1, INF2, INPPL1, INTS1, ISY1-RAB43, KCNQ1, KDM2A, KDM5C, KHNYN, KIAA2013, KLF13, LAMP1, LASP1, LRP1, LRP10, LRP5, MAN2B1, MAPKAPK2, MARK2, MGAT1, MGAT4B, MINK1, MOGS, MVP,
MYH9, MYO1C, MYO1D, MYO9B, NAGLU, NCOR2, NDST1, NFE2L1, NIBAN2, NOP9, NR1I2, NUCB1, OGFR, P4HB, PACSIN2, PBX2, PCK2, PCNX3, PGAP6, PHRF1, PICALM, PLCB3, PLEKHM2, PLXNB2, PNPLA6,
PPARD, PPP1R12C, PPP6R1, PPP6R2, PRKCD, RAB35, RAB5C, RAPGEF1, REXO1, RPS6KA4, RRBP1, RUSF1, RXRA, SBF1, SBNO2, SCAF1, SDF4, SEC16A, SEC16B, SEC61A1, SELENOP, SEPTIN9, SERPINA1, SH3BP5L, SIRPA,
SLC12A4, SLC12A7, SLC38A10, SLC39A14, SLC39A7, SLC4A2, SMG5, SNX33, SPSB1, SRC, SRRM2, STAT3, STAT6, SUPT6H, SURF4, SZRD1, TAOK2, TBC1D2B, TBC1D9B, TCIRG1, TEP1, TFE3, TGOLN2, TICAM1, TJP2,
TLN1, TMBIM1, TMEM127, TMEM259, TMEM63B, TNFRSF1A, TNIP1, TNS3, TOM1, TPCN1, TRAPPC10, TRIM25, UNC93B1, UPF1, USP19, VASP, WDR1, WDR81, WDTC1, ZC3H7B, ZDHHC5, ZNF592, ZNF710, ZNF865, ZSWIM8
